microRNA set: TEX22
Species: Homo sapiens
Database: miEAA, miRTarBase mature

microRNAs (25):
hsa-miR-1304-3p, hsa-miR-1270, hsa-miR-4477b, hsa-miR-1197, hsa-miR-18b-3p, hsa-miR-7850-5p, hsa-miR-4524b-3p, hsa-miR-4524a-3p, hsa-miR-129-5p, hsa-miR-215-3p, hsa-miR-3157-3p, hsa-miR-6769a-3p, hsa-miR-3943, hsa-miR-4639-3p, hsa-miR-4531, hsa-miR-3664-5p, hsa-miR-6773-3p, hsa-miR-4323, hsa-miR-1182, hsa-miR-6794-3p, hsa-miR-18a-3p, hsa-miR-620, hsa-miR-6816-3p, hsa-miR-139-3p, hsa-miR-8080
